Organism: Homo sapiens
Source: TFLink, small- and large-scale evidence (part 2 of 2)

Targets, continued:
N4BP2, N4BP2L2, NAA10, NAA15, NAA16, NAA25, NAA35, NAA38, NAA50, NAA80, NAB2, NABP1, NABP2, NACA, NACC1, NADK2, NAGA, NAGLU, NAGPA, NAMPT, NANOS3, NANP, NAP1L1, NAP1L4, NAPEPLD,
NARF, NASP, NAT10, NAT16, NAV2, NAXD, NAXE, NBAS, NBEAL2, NBL1, NBN, NBPF11, NBPF12, NBR1, NCAPD2, NCAPG, NCAPH2, NCBP1, NCBP2, NCBP2AS2, NCDN, NCKAP1, NCOA1, NCOA2, NCOA3,
NCOA4, NCOA5, NCOA6, NCOA7, NCOR2, NCR1, NCR3, NCSTN, NDC1, NDC80, NDE1, NDFIP1, NDOR1, NDRG3, NDST2, NDUFA1, NDUFA10, NDUFA11, NDUFA12, NDUFA13, NDUFA2, NDUFA5, NDUFA7, NDUFA9, NDUFAB1,
NDUFAF1, NDUFAF2, NDUFAF3, NDUFAF4, NDUFAF5, NDUFAF7, NDUFAF8, NDUFB1, NDUFB11, NDUFB3, NDUFB5, NDUFB6, NDUFB8, NDUFB9, NDUFC1, NDUFC2, NDUFC2-KCTD14, NDUFS1, NDUFS2, NDUFS3, NDUFS4, NDUFS5, NDUFS6, NDUFS7, NDUFV1,
NDUFV2, NDUFV3, NEBL, NECAP1, NECAP2, NEDD4, NEDD4L, NEDD8, NEDD8-MDP1, NEK11, NEK4, NEK7, NEK8, NEK9, NELFB, NELFE, NEMP1, NENF, NET1, NEU1, NEURL2, NFAT5, NFATC1, NFATC2IP, NFATC3,
NFE2, NFE2L1, NFE2L2, NFIA, NFIB, NFIC, NFIL3, NFIX, NFKBIA, NFKBIE, NFKBIL1, NFS1, NFU1, NFX1, NFYA, NFYB, NFYC, NGDN, NGLY1, NGRN, NHLRC2, NHLRC3, NHLRC4, NIBAN1, NIF3L1,
NIFK, NINJ2, NIP7, NIPA1, NIPAL1, NIPBL, NIPSNAP3A, NISCH, NIT1, NKAP, NKAPD1, NKD2, NKIRAS1, NKRF, NKTR, NLRP1, NLRP6, NMD3, NME1, NME2, NME3, NME4, NME7, NMI, NMNAT1,
NMRAL1, NMT1, NMU, NNMT, NNT, NOA1, NOC4L, NOCT, NOD1, NOL10, NOL11, NOL3, NOL7, NOL8, NOL9, NOM1, NONO, NOP16, NOP53, NOP56, NOP58, NOSIP, NPAT, NPHP1, NPHP3,
NPHP4, NPM1, NPTN, NPW, NQO1, NQO2, NR0B2, NR1D1, NR1D2, NR1H2, NR1H3, NR2C2, NR2F2, NR2F6, NR3C1, NR3C2, NR4A2, NR4A3, NRARP, NRBF2, NRBP1, NRDC, NRDE2, NRF1, NRIP1,
NRM, NRSN2, NSD1, NSD2, NSD3, NSFL1C, NSL1, NSMAF, NSMCE1, NSMCE2, NSRP1, NSUN3, NSUN4, NSUN5, NSUN6, NT5C3A, NT5DC3, NTAQ1, NTMT1, NTPCR, NTRK1, NUBP1, NUCB1, NUCB2, NUCKS1,
NUCLEOLIN, NUDC, NUDCD2, NUDCD3, NUDT1, NUDT17, NUDT2, NUDT21, NUDT4, NUDT4B, NUDT5, NUDT6, NUDT8, NUDT9, NUFIP1, NUFIP2, NUMA1, NUMB, NUMBL, NUP107, NUP133, NUP153, NUP155, NUP160, NUP188,
NUP205, NUP210, NUP214, NUP35, NUP37, NUP42, NUP50, NUP54, NUP58, NUP62, NUP85, NUP88, NUP98, NUS1, NUSAP1, NUTF2, NUTM1, NVL, NXT1, OARD1, OAZ1, OAZ3, OBSL1, OCEL1, OCIAD1,
ODAD1, ODAD3, ODAD4, ODC1, ODR4, OGA, OGFOD1, OGFOD2, OGG1, OGT, OIP5, OLA1, OPA1, OPLAH, OR2AT4, OR2V1, ORAI1, ORAI3, ORC1, ORC2, ORC3, ORC4, ORC5, ORMDL2, OS9,
OSBP, OSBPL11, OSBPL8, OSBPL9, OSGEP, OSMR, OSR2, OST4, OSTC, OSTF1, OSTM1, OTUB1, OTUD4, OTUD5, OTUD6B, OTUD7A, OTUD7B, OVCA2, OXA1L, OXCT1, OXLD1, OXNAD1, OXSM, OXSR1, P2RX1,
P2RX4, P2RY1, P3H1, P3H3, P4HB, P4HTM, PA2G4, PAAF1, PAAT, PABIR1, PABIR2, PABPC1, PABPN1, PAF1, PAFAH1B2, PAFAH1B3, PAFAH2, PAGE5, PAGR1, PAICS, PAIP1, PAIP2, PAK1IP1, PAK2, PAK4,
PALB2, PALMD, PAN2, PAN3, PANK1, PANK2, PANK3, PAPOLA, PAPOLG, PAQR9, PARD6B, PARK7, PARL, PARN, PARP1, PARP14, PARP2, PARP3, PARP9, PARPBP, PASK, PATL2, PAX8, PAXBP1, PAXIP1,
PAXX, PBDC1, PBK, PBLD, PBX2, PCBP1, PCBP2, PCBP4, PCCB, PCDH12, PCDHGA3, PCED1B, PCF11, PCGF1, PCGF2, PCGF5, PCID2, PCIF1, PCK2, PCLAF, PCM1, PCMTD1, PCNA, PCNP, PCNT,
PCNX3, PCNX4, PCSK4, PCSK6, PCSK7, PCSK9, PCTP, PCYT1A, PDAP1, PDCD11, PDCD4, PDCD6, PDCD6IP, PDCL, PDE11A, PDE12, PDE3B, PDE4A, PDE6G, PDE7A, PDE8A, PDHA1, PDHB, PDHX, PDIA3,
PDIA5, PDIK1L, PDLIM5, PDLIM7, PDP1, PDS5B, PDSS2, PDZD8, PEAK1, PEDS1, PEDS1-UBE2V1, PEF1, PELP1, PEMT, PES1, PET100, PEX1, PEX11B, PEX12, PEX13, PEX14, PEX19, PEX2, PEX26, PEX3,
PEX6, PEX7, PFAS, PFDN1, PFDN2, PFDN4, PFDN5, PFKFB4, PFKM, PFN1, PFN2, PGAM1, PGBD2, PGBD4, PGD, PGGHG, PGGT1B, PGLS, PGM2, PGM3, PGP, PGRMC2, PHACTR4, PHAX, PHB2,
PHC1, PHC3, PHF1, PHF11, PHF12, PHF13, PHF14, PHF19, PHF2, PHF21A, PHF3, PHF5A, PHF6, PHF7, PHF8, PHGDH, PHIP, PHKA2, PHKB, PHKG2, PHLDA2, PHPT1, PHTF1, PI4KB, PIAS1,
PIAS2, PIAS4, PICALM, PICK1, PIDD1, PIERCE1, PIERCE2, PIF1, PIGA, PIGB, PIGBOS1, PIGC, PIGG, PIGK, PIGL, PIGM, PIGN, PIGO, PIGQ, PIGS, PIGT, PIGV, PIGW, PIGZ, PIH1D1,
PIH1D2, PIK3C2A, PIK3CA, PIK3CB, PIK3CD, PIK3CG, PIK3R3, PIK3R4, PIKFYVE, PIM1, PIM3, PIMREG, PIN1, PIN4, PINLYP, PIP4K2A, PIP4K2B, PIP4P1, PIP4P2, PIP5K1C, PIP5KL1, PIPOX, PIR, PISD, PITHD1,
PITX1, PIWIL4, PJA2, PKIB, PKIG, PKLR, PKM, PKMYT1, PKN2, PKNOX1, PLA2G4C, PLA2G6, PLAA, PLAAT1, PLAGL2, PLAU, PLBD1, PLCB2, PLCXD1, PLD1, PLEKHA4, PLEKHA8, PLEKHB2, PLEKHF1, PLEKHG2,
PLEKHH3, PLEKHJ1, PLEKHM1, PLEKHM2, PLEKHM3, PLK3, PLK4, PLOD1, PLPBP, PLPPR3, PLS1, PLSCR1, PLTP, PLXND1, PMAIP1, PMF1, PMPCA, PMPCB, PMVK, PNCK, PNISR, PNMA8A, PNMT, PNN, PNO1,
PNP, PNPLA1, PNPLA4, PNPLA8, PNPO, PNPT1, PNRC1, PNRC2, POC1B, POC1B-GALNT4, POFUT3, POGLUT1, POGLUT2, POGLUT3, POGZ, POLA2, POLB, POLD2, POLD3, POLD4, POLDIP2, POLDIP3, POLE2, POLE3, POLE4,
POLG2, POLH, POLI, POLK, POLL, POLR1A, POLR1B, POLR1C, POLR1F, POLR1H, POLR2A, POLR2B, POLR2J3, POLR2K, POLR2L, POLR2M, POLR3A, POLR3B, POLR3C, POLR3D, POLR3GL, POM121, POMP, PON2, POP1,
POP4, POP7, PORCN, POU2F1, POU6F1, PPA1, PPA2, PPAN, PPARG, PPAT, PPCS, PPFIA3, PPFIA4, PPIA, PPIB, PPID, PPIE, PPIG, PPIH, PPIL1, PPIL2, PPIL3, PPIL4, PPIP5K2, PPM1B,
PPM1D, PPM1G, PPOX, PPP1CB, PPP1CC, PPP1R10, PPP1R11, PPP1R12A, PPP1R12B, PPP1R12C, PPP1R14B, PPP1R15A, PPP1R15B, PPP1R16A, PPP1R16B, PPP1R21, PPP1R37, PPP1R3D, PPP1R3F, PPP1R8, PPP1R9B, PPP2CA, PPP2R1A, PPP2R1B, PPP2R2D,
PPP2R3C, PPP2R5A, PPP2R5B, PPP2R5C, PPP3CB, PPP3CC, PPP4C, PPP4R1, PPP4R2, PPP4R3A, PPP4R3B, PPP4R4, PPP5C, PPP5D1P, PPP6C, PPP6R1, PPRC1, PPT1, PPT2, PPWD1, PQBP1, PRADC1, PRAME, PRCC, PRDM1,
PRDM10, PRDM15, PRDM2, PRDX1, PRDX3, PRDX5, PRELID1, PRELID2, PRH1, PRICKLE3, PRIM1, PRKAA1, PRKAB1, PRKAB2, PRKAG1, PRKAR1B, PRKAR2B, PRKCB, PRKCE, PRKCQ, PRKDC, PRKG2, PRKRA, PRMT1, PRMT2,
PRMT3, PRMT5, PRMT6, PRMT7, PRMT9, PROCA1, PRORP, PROS1, PROSER1, PROSER3, PRP4K, PRPF3, PRPF31, PRPF38A, PRPF38B, PRPF4, PRPF40A, PRPF40B, PRPF6, PRPF8, PRPSAP1, PRR11, PRR12, PRR13, PRR14,
PRR14L, PRR3, PRR4, PRRC2A, PRRC2C, PRRG2, PRRT1, PRSS16, PRSS21, PRSS8, PRTFDC1, PRUNE1, PRXL2B, PSAP, PSAT1, PSCA, PSIP1, PSMA1, PSMA2, PSMA3, PSMA4, PSMA5, PSMB1, PSMB2, PSMB3,
PSMB4, PSMB5, PSMB6, PSMB7, PSMC1, PSMC2, PSMC3, PSMC3IP, PSMC4, PSMC5, PSMC6, PSMD1, PSMD10, PSMD11, PSMD12, PSMD13, PSMD14, PSMD3, PSMD4, PSMD5, PSMD7, PSMD8, PSMD9, PSME3IP1, PSME4,
PSMF1, PSMG2, PSPC1, PSPH, PSRC1, PSTK, PTAR1, PTBP1, PTBP3, PTCD1, PTCD2, PTCD3, PTCH1, PTDSS1, PTDSS2, PTEN, PTGES3, PTGES3L, PTGR3, PTH2, PTHLH, PTK2, PTMA, PTMS, PTOV1,
PTP4A1, PTP4A2, PTP4A3, PTPA, PTPDC1, PTPMT1, PTPN1, PTPN11, PTPN12, PTPN22, PTPN23, PTPN6, PTPN7, PTPRA, PTRH1, PTRHD1, PTTG1, PUF60, PUM1, PUM2, PUM3, PURA, PURB, PURG, PUS1,
PUS10, PWP1, PWWP2A, PXT1, PYCR1, PYCR2, PYGM, PYM1, PYROXD1, PYURF, QARS1, QKI, QNG1, QPCTL, QRSL1, QSER1, QSOX1, QTGAL, QTMAN, R3HCC1L, R3HDM1, R3HDM2, R3HDM4, RAB10, RAB11A,
RAB11B, RAB11FIP1, RAB12, RAB14, RAB1A, RAB1B, RAB21, RAB27A, RAB28, RAB2A, RAB2B, RAB30, RAB31, RAB33B, RAB34, RAB3GAP1, RAB3GAP2, RAB3IL1, RAB40C, RAB4A, RAB4B, RAB5A, RAB5B, RAB5IF, RAB6A,
RAB7A, RAB7B, RAB9A, RABEP1, RABEP2, RABGAP1L, RABGGTB, RABL6, RACK1, RAD1, RAD17, RAD21, RAD23A, RAD23B, RAD51AP1, RAD51AP2, RAD51C, RAD52, RAD54L, RAD9A, RAD9B, RAF1, RAG1, RALA, RALGDS,
RALY, RAMAC, RAN, RANBP2, RANBP6, RANBP9, RANGAP1, RAP1B, RAP1GAP, RAP1GDS1, RAP2A, RAP2B, RAPGEF6, RARA, RARG, RARS2, RASA1, RASA3, RASGRP2, RASGRP4, RASSF7, RAVER1, RB1, RB1CC1, RBBP4,
RBBP5, RBBP6, RBBP7, RBCK1, RBKS, RBL1, RBM10, RBM12, RBM12B, RBM14, RBM15, RBM18, RBM22, RBM23, RBM25, RBM26, RBM27, RBM28, RBM3, RBM33, RBM34, RBM38, RBM39, RBM4, RBM42,
RBM43, RBM48, RBM4B, RBM5, RBM7, RBM8A, RBMX, RBMXL1, RBPJ, RBSN, RBX1, RC3H1, RCAN3, RCC1, RCC2, RCCD1, RCHY1, RCN2, RCOR1, RCOR2, RCOR3, RCSD1, RD3L, RDH10, RDH13,
RDH14, RDM1, RECQL, REDIC1, REEP4, REEP5, REL, RELCH, RELN, REPIN1, REPS1, RERE, RESF1, REV3L, REX1BD, REXO1, REXO2, REXO4, REXO5, RFC1, RFC2, RFC3, RFC4, RFC5, RFK,
RFPL3S, RFT1, RFWD3, RFX1, RFX3, RFX7, RFXANK, RGL1, RGL2, RGS5, RHAG, RHBDD1, RHBDD2, RHBDD3, RHBDF1, RHCE, RHEB, RHNO1, RHOBTB3, RHOC, RHOF, RHOG, RHOH, RHOT1, RHOT2,
RIC1, RIC8B, RICTOR, RIF1, RILP, RIMBP3, RIMOC1, RIN1, RING1, RINT1, RIOK2, RIOK3, RIOX2, RIPOR3, RITA1, RLF, RLIM, RMDN1, RMDN3, RMI1, RMI2, RMND1, RNASEH1, RNASEH2A, RNASEK,
RNASEK-C17orf49, RNASET2, RND2, RNF113A, RNF114, RNF115, RNF121, RNF130, RNF138, RNF139, RNF141, RNF145, RNF149, RNF157, RNF166, RNF169, RNF181, RNF182, RNF185, RNF187, RNF19A, RNF19B, RNF213, RNF214, RNF215,
RNF217, RNF220, RNF25, RNF26, RNF32, RNF34, RNF38, RNF41, RNF44, RNF5, RNF6, RNF7, RNFT1, RNFT2, RNH1, RNPEP, RNPEPL1, RNPS1, RO60, ROCK1, RPA2, RPAIN, RPAP1, RPAP2, RPAP3,
RPE, RPF1, RPF2, RPH3AL, RPIA, RPL10, RPL10A, RPL11, RPL12, RPL13, RPL13A, RPL14, RPL15, RPL17, RPL17-C18orf32, RPL18, RPL18A, RPL19, RPL21, RPL22, RPL22L1, RPL23, RPL23A, RPL24, RPL26,
RPL27, RPL27A, RPL28, RPL29, RPL3, RPL30, RPL31, RPL32, RPL34, RPL35A, RPL36, RPL36A, RPL36A-HNRNPH2, RPL36AL, RPL37, RPL38, RPL39, RPL4, RPL41, RPL5, RPL6, RPL7, RPL7A, RPL7L1, RPL8,
RPL9, RPLP0, RPLP1, RPLP2, RPN1, RPN2, RPP21, RPP40, RPRD1A, RPRD1B, RPRD2, RPS10, RPS10-NUDT3, RPS11, RPS12, RPS13, RPS14, RPS15, RPS15A, RPS17, RPS18, RPS19, RPS19BP1, RPS20, RPS23,
RPS24, RPS25, RPS26, RPS27, RPS27L, RPS28, RPS29, RPS3, RPS3A, RPS4X, RPS5, RPS6, RPS6KA4, RPS6KA5, RPS6KC1, RPS7, RPS8, RPS9, RPSA, RPTOR, RRAGA, RRAS, RREB1, RRM1, RRM2,
RRN3, RRP1, RRP15, RRP1B, RRP36, RRP9, RRS1, RSAD1, RSBN1, RSBN1L, RSF1, RSL1D1, RSL24D1, RSPH3, RSPRY1, RSRC1, RSRC2, RSRP1, RTBDN, RTEL1, RTEL1-TNFRSF6B, RTF1, RTL10, RTN4, RTN4IP1,
RTTN, RUBCNL, RUFY1, RUFY3, RUMY2, RUNDC1, RUNX1, RUNX3, RUSC1, RUSC2, RUSF1, RUVBL1, RWDD2A, RWDD2B, RXFP4, RXRB, RYBP, RYK, S100A1, S100A11, S100A4, S100A6, S100P, S100PBP, S100Z,
SACK1A, SAE1, SAFB, SAFB2, SAMD10, SAMD15, SAMD4B, SAMD9L, SAMM50, SAMSN1, SAMTOR, SAP18, SAP30L, SAR1B, SARAF, SARDH, SARNP, SARS2, SART1, SART3, SASS6, SAT1, SATB2, SATL1, SAV1,
SAXO1, SAXO5, SAYSD1, SBK3, SBNO1, SBNO2, SC5D, SCAF1, SCAF11, SCAF4, SCAF8, SCAMP1, SCAMP4, SCAND3, SCAP, SCARB1, SCFD1, SCFD2, SCG3, SCLY, SCMH1, SCML2, SCN9A, SCO2, SCRN3,
SCRT2, SCYL1, SCYL2, SCYL3, SDAD1, SDC3, SDCBP2, SDCCAG8, SDE2, SDF2, SDF2L1, SDF4, SDHAF1, SDHAF2, SDHB, SDHC, SDHD, SDR39U1, SDSL, SEC11A, SEC13, SEC14L1, SEC22A, SEC22B, SEC22C,
SEC23A, SEC23B, SEC23IP, SEC24A, SEC24B, SEC24C, SEC31A, SEC61B, SEC61G, SEC62, SEC63, SECISBP2L, SEH1L, SELENOF, SELENOH, SELENOK, SELENOT, SELPLG, SEM1, SEMA7A, SENP1, SENP5, SENP6, SENP7, SEPHS1,
SEPHS2, SEPSECS, SEPTIN1, SEPTIN11, SEPTIN2, SEPTIN5, SEPTIN7, SERBP1, SERF2, SERINC1, SERINC3, SERINC4, SERINC5, SERP1, SERPINB1, SERPINB6, SERPINE1, SERPINH1, SERPINI1, SERTAD2, SERTAD3, SESN2, SET, SETD1A, SETD1B,
SETD2, SETD3, SETD4, SETD5, SETD6, SETD9, SETDB2, SF1, SF3A2, SF3A3, SF3B1, SF3B2, SF3B3, SF3B4, SF3B5, SF3B6, SFMBT1, SFPQ, SFR1, SFSWAP, SFT2D1, SFT2D2, SFT2D3, SFXN2, SFXN4,
SFXN5, SGK2, SGK3, SGMS1, SGO1, SGO2, SGSM2, SGTA, SGTB, SH2B1, SH2B3, SH2D2A, SH2D3C, SH2D6, SH3BP5L, SH3GL1, SH3GLB1, SH3YL1, SHARPIN, SHB, SHC1, SHC4, SHLD1, SHLD2, SHLD3,
SHOC2, SHOX2, SHROOM1, SIAH1, SIAH2, SIGLEC6, SIK2, SIK3, SIKE1, SIL1, SIN3A, SINHCAF, SIPA1L1, SIRAL1, SIRAL2, SIRT1, SIRT3, SIRT4, SIVA1, SIX4, SIX5, SKA1, SKA2, SKA3, SKAP2,
SKIC8, SKIDA1, SKIL, SKP1, SKP2, SLAIN2, SLBP, SLC10A3, SLC10A5, SLC10A7, SLC11A2, SLC12A2, SLC12A8, SLC16A13, SLC16A5, SLC17A5, SLC18B1, SLC19A2, SLC1A4, SLC1A5, SLC20A1, SLC20A2, SLC22A4, SLC24A1, SLC25A12,
SLC25A14, SLC25A16, SLC25A17, SLC25A19, SLC25A20, SLC25A21, SLC25A25, SLC25A26, SLC25A28, SLC25A3, SLC25A33, SLC25A35, SLC25A36, SLC25A37, SLC25A40, SLC25A42, SLC25A44, SLC25A5, SLC25A51, SLC25A53, SLC25A6, SLC26A1, SLC26A11, SLC26A2, SLC26A4,
SLC26A8, SLC29A2, SLC2A1, SLC30A1, SLC30A5, SLC30A6, SLC30A7, SLC30A9, SLC33A1, SLC33A2, SLC34A1, SLC35A2, SLC35A3, SLC35A4, SLC35B1, SLC35B2, SLC35B3, SLC35D1, SLC35F3, SLC35F5, SLC35G1, SLC35G2, SLC35G6, SLC38A1, SLC38A2,
SLC38A5, SLC38A6, SLC39A1, SLC39A10, SLC39A3, SLC39A4, SLC39A6, SLC39A7, SLC39A9, SLC3A2, SLC40A1, SLC43A2, SLC43A3, SLC45A2, SLC49A4, SLC4A1AP, SLC4A2, SLC50A1, SLC5A6, SLC66A3, SLC67A1, SLC68A1, SLC6A19, SLC6A8, SLC71A1,
SLC7A11, SLC7A5, SLC7A6, SLC7A6OS, SLC7A7, SLC8A2, SLC9A6, SLC9A8, SLC9B1, SLC9B2, SLCO1A2, SLCO2B1, SLF2, SLIRP, SLIRP-OT1, SLK, SLMAP, SLTM, SLU7, SLX4IP, SLX9, SMAD7, SMAP1, SMAP2, SMARCA4,
SMARCAD1, SMARCC1, SMARCC2, SMARCD1, SMARCD2, SMARCE1, SMC2, SMC3, SMC4, SMC5, SMCR8, SMDT1, SMG5, SMG7, SMG8, SMG9, SMIM10, SMIM10L1, SMIM12, SMIM13, SMIM15, SMIM20, SMIM26, SMIM29, SMIM30,
SMNDC1, SMPD4, SMS, SMTN, SMU1, SNAI1, SNAP23, SNAPC3, SNAPC5, SNAPIN, SNCG, SND1, SNF8, SNRNP200, SNRNP25, SNRNP27, SNRNP40, SNRNP70, SNRPA, SNRPB, SNRPC, SNRPD1, SNRPD2, SNRPD3, SNRPE,
SNRPF, SNRPG, SNTB2, SNU13, SNUPN, SNW1, SNX1, SNX13, SNX14, SNX17, SNX2, SNX22, SNX24, SNX25, SNX29, SNX3, SNX30, SNX5, SNX6, SNX8, SNX9, SOCS2, SOCS4, SOCS5, SOCS7,
SOD1, SOD2, SOHLH2, SON, SOS1, SOX18, SOX6, SP1, SP140L, SP2, SP3, SP4, SP6, SP8, SPACA5, SPACA6, SPAG16, SPAG4, SPAG5, SPAG7, SPAG8, SPAG9, SPAST, SPATA1, SPATA2,
SPATA24, SPATS2, SPATS2L, SPC24, SPCS2, SPCS3, SPDL1, SPDYC, SPEG, SPESP1, SPG11, SPHK2, SPI1, SPIDR, SPIN2B, SPIN3, SPIN4, SPINT2, SPIRE2, SPMIP3, SPN, SPOPL, SPPL2A, SPPL2B, SPRED1,
SPRED2, SPRY2, SPRY4, SPRYD3, SPRYD4, SPSB1, SPSB2, SPTA1, SPTBN2, SPTBN4, SPTLC1, SPTLC2, SPTSSA, SQLE, SQSTM1, SRA1, SRC, SRCAP, SRD5A3, SREBF1, SREBF2, SREK1, SREK1IP1, SRF, SRFBP1,
SRGAP3, SRGN, SRI, SRL, SRM, SRP14, SRP19, SRP68, SRP72, SRP9, SRPK1, SRPRA, SRRD, SRRM1, SRRM2, SRRT, SRSF1, SRSF10, SRSF11, SRSF2, SRSF3, SRSF4, SRSF5, SRSF6, SRSF7,
SRSF9, SRXN1, SS18, SSBP1, SSBP2, SSBP4, SSMEM1, SSR3, SSR4, SSRP1, SSU72, SSX2IP, SSX3, ST20, ST3GAL1, ST3GAL4, ST6GAL1, ST6GALNAC1, ST6GALNAC4, ST7, ST7L, ST8SIA6, STAG1, STAG2, STAM,
STAMBP, STAP2, STAR, STARD10, STARD3, STARD3NL, STARD4, STARD6, STARD7, STAT1, STAT2, STAT5A, STAT5B, STIL, STIM1, STK11, STK11IP, STK16, STK26, STK3, STK36, STK38, STK38L, STK4, STK40,
STKLD1, STMN3, STMP1, STN1, STOM, STOML2, STRADA, STRAP, STRN, STRN3, STRN4, STT3B, STUB1, STX10, STX16, STX16-NPEPL1, STX18, STX1B, STX2, STX4, STX5, STXBP2, STXBP3, STXBP5, STYXL1,
SUCLA2, SUCLG1, SUCLG2, SUCO, SUGCT, SUGP1, SUGT1, SULT1A2, SUMF1, SUMF2, SUMO1, SUMO2, SUMO3, SUPT16H, SUPT3H, SUPT5H, SUPT6H, SUPT7L, SUPV3L1, SURF6, SUSD1, SUV39H2, SUZ12, SVBP, SWI5,
SWT1, SYAP1, SYCP2L, SYF2, SYMPK, SYNC, SYNCRIP, SYNGAP1, SYNGR4, SYNRG, SYP, SYPL1, SYT10, SYT12, SYT5, SYVN1, SZRD1, SZT2, TAB1, TACC1, TACO1, TADA1, TADA3, TAF1, TAF10,
TAF11, TAF12, TAF13, TAF1A, TAF1B, TAF1D, TAF2, TAF4, TAF5, TAF7, TAF8, TAF9B, TAL1, TANGO6, TANK, TAOK1, TAOK2, TAOK3, TAPBPL, TARDBP, TARS1, TARS2, TAS1R1, TAS1R3, TAS2R14,
TASOR, TASOR2, TATDN1, TATDN3, TAX1BP1, TAX1BP3, TBC1D10B, TBC1D10C, TBC1D13, TBC1D14, TBC1D15, TBC1D17, TBC1D2, TBC1D20, TBC1D22A, TBC1D22B, TBC1D23, TBC1D24, TBC1D32, TBC1D7, TBCC, TBCD, TBCE, TBCK, TBK1,
TBL1X, TBL1XR1, TBP, TBPL1, TBX18, TBX6, TBXA2R, TCAF1, TCEA1, TCEAL8, TCEAL9, TCEANC, TCEANC2, TCERG1, TCF12, TCF25, TCF3, TCF4, TCFL5, TCHP, TCN2, TCP1, TCP11L1, TDG, TDH,
TDP2, TEAD1, TEAD2, TEAD3, TEC, TEFM, TELO2, TENT2, TEPSIN, TERF1, TERF2IP, TESK1, TESMIN, TET1, TET2, TET3, TEX14, TEX22, TEX30, TF, TFAP2A, TFB1M, TFB2M, TFCP2, TFIP11,
TFPT, TFRC, TG, TGFBR1, TGFBRAP1, TGIF1, TGIF2, TGIF2-RAB5IF, TGOLN2, TGS1, THADA, THAP1, THAP11, THAP2, THAP3, THAP4, THAP5, THAP6, THAP7, THAP8, THAP9, THBD, THBS3, THEM4, THG1L,
THOC1, THOC2, THOC6, THOC7, THOP1, THRAP3, THRB, THSD8, THTPA, THUMPD1, THUMPD2, THUMPD3, TIA1, TIAL1, TICAM2, TIFA, TIGD1, TIGD4, TIGD5, TIGD6, TIGD7, TIMM10, TIMM10B, TIMM17A, TIMM17B,
TIMM21, TIMM22, TIMM23, TIMM29, TIMM44, TIMM8A, TIMM8B, TIMM9, TIMMDC1, TIMP1, TINF2, TIPE1, TIPIN, TJAP1, TK1, TK2, TKFC, TLCD1, TLCD2, TLCD3B, TLE2, TLE3, TLE5, TLK1, TLNRD1,
TLR1, TLR5, TLR6, TM2D1, TM2D2, TM2D3, TM4SF19, TM9SF1, TM9SF4, TMA16, TMA7, TMBIM1, TMBIM4, TMC6, TMC8, TMCO1, TMCO6, TMED1, TMED10, TMED2, TMED5, TMED7, TMEM100, TMEM101, TMEM11,
TMEM116, TMEM126A, TMEM126B, TMEM128, TMEM131, TMEM131L, TMEM134, TMEM135, TMEM138, TMEM140, TMEM143, TMEM147, TMEM156, TMEM161B, TMEM164, TMEM165, TMEM167A, TMEM167B, TMEM168, TMEM169, TMEM179B, TMEM18, TMEM183A, TMEM184B, TMEM186,
TMEM187, TMEM203, TMEM204, TMEM209, TMEM217, TMEM222, TMEM231, TMEM232, TMEM234, TMEM238, TMEM242, TMEM245, TMEM247, TMEM248, TMEM255B, TMEM258, TMEM259, TMEM263, TMEM267, TMEM268, TMEM272, TMEM273, TMEM35B, TMEM39A, TMEM39B,
TMEM41A, TMEM41B, TMEM43, TMEM50B, TMEM59, TMEM60, TMEM62, TMEM63A, TMEM68, TMEM69, TMEM70, TMEM74B, TMEM79, TMEM87A, TMEM8B, TMEM91, TMEM94, TMEM97, TMEM9B, TMF1, TMLHE, TMPO, TMPPE, TMPRSS9, TMSB10,
TMSB4X, TMX1, TMX2, TMX4, TNFAIP2, TNFAIP3, TNFRSF10A, TNFRSF10B, TNFRSF14, TNFRSF1A, TNFRSF8, TNFSF14, TNFSF9, TNIK, TNKS, TNKS2, TNNC1, TNPO1, TNPO2, TNPO3, TNRC18, TNRC6A, TNRC6B, TNRC6C, TNS1,
TNS2, TOB1, TOB2, TOE1, TOGARAM1, TOLLIP, TOMM20, TOMM22, TOMM40, TOMM40L, TOMM5, TOMM6, TOMM7, TOMM70, TOP2A, TOP2B, TOP3A, TOP3B, TOPORS, TOR1A, TOR1AIP1, TOR4A, TP53, TP53BP1, TP53BP2,
TP53RK, TPD52L1, TPD52L2, TPGS1, TPK1, TPM2, TPM4, TPMT, TPP2, TPR, TPRA1, TPRKB, TPT1, TPX2, TRA2A, TRA2B, TRABD, TRAF6, TRAF7, TRAJ10, TRAJ6, TRAJ7, TRAK1, TRAM1, TRAM2,
TRAP1, TRAPPC1, TRAPPC12, TRAPPC13, TRAPPC14, TRAPPC2, TRAPPC2B, TRAPPC3, TRAPPC4, TRAPPC6A, TRAPPC6B, TRAPPC8, TRAPPC9, TRDC, TRDMT1, TREML2, TRIAP1, TRIB1, TRIB2, TRIB3, TRIM13, TRIM25, TRIM27, TRIM29, TRIM33,
TRIM35, TRIM39, TRIM4, TRIM41, TRIM46, TRIM52, TRIM56, TRIM58, TRIM6, TRIM63, TRIM66, TRIM68, TRIM69, TRIP10, TRIP11, TRIP4, TRIP6, TRIQK, TRIR, TRIT1, TRMO, TRMT1, TRMT10A, TRMT10B, TRMT10C,
TRMT11, TRMT112, TRMT13, TRMT1L, TRMT2A, TRMT2B, TRMT5, TRMT61A, TRMT61B, TRNAU1AP, TRNT1, TROAP, TRPC4AP, TRPM4, TRPM7, TRPS1, TRPT1, TRUB1, TRUB2, TSACC, TSC1, TSC22D1, TSC22D2, TSC22D4, TSEN15,
TSEN34, TSGA10, TSHZ1, TSKU, TSLIG1, TSLIG2, TSLIG3B, TSLIG3C, TSN, TSPAN14, TSPAN17, TSPAN32, TSPAN4, TSPOAP1, TSPYL1, TSPYL4, TSPYL6, TSR1, TSR3, TSSK3, TSSK6, TSTD3P, TTC1, TTC13, TTC14,
TTC16, TTC17, TTC19, TTC21B, TTC23, TTC3, TTC31, TTC32, TTC39A, TTC9C, TTF1, TTF2, TTI1, TTK, TTL, TTLL12, TTLL4, TUBA1B, TUBA1C, TUBA4A, TUBA4B, TUBB, TUBB1, TUBB2A, TUBB4A,
TUBGCP3, TUFM, TULP2, TULP3, TULP4, TUSC3, TUT4, TVP23B, TVP23C, TWF1, TWF2, TXLNA, TXN, TXN2, TXNDC11, TXNDC12, TXNDC15, TXNDC2, TXNDC5, TXNIP, TXNRD1, TXNRD2, TYK2, TYMS, TYW1,
TYW2, TYW3, TYW5, TZMP1, U2SURP, UBA1, UBA2, UBA6, UBAC2, UBALD1, UBALD2, UBAP1, UBAP2, UBAP2L, UBB, UBC, UBE2C, UBE2D2, UBE2D3, UBE2D4, UBE2E1, UBE2E3, UBE2F, UBE2F-SCLY, UBE2I,
UBE2J1, UBE2K, UBE2L3, UBE2M, UBE2N, UBE2Q1, UBE2Q2, UBE2Q2P16, UBE2R2, UBE2S, UBE2T, UBE2V1, UBE2V2, UBE2W, UBE2Z, UBE3A, UBE3B, UBE3C, UBE3D, UBE4A, UBE4B, UBFD1, UBIAD1, UBL7, UBLCP1,
UBN1, UBN2, UBOX5, UBP1, UBQLN1, UBQLN2, UBQLN4, UBR1, UBR2, UBR4, UBR5, UBTD1, UBTF, UBXN1, UBXN10, UBXN2A, UCHL5, UCN3, UCP2, UCP3, UFC1, UFD1, UFL1, UFM1, UFSP1,
UGCG, UGGT1, UGP2, UHMK1, UHRF2, UIMC1, ULK1, UMAD1, UMPS, UNC13B, UNC13D, UNC45A, UNC50, UNK, UPF2, UPF3A, UPK3BL1, UPP1, UPP2, UQCC1, UQCC2, UQCC6, UQCR10, UQCRB, UQCRC1,
UQCRC2, UQCRH, UQCRQ, URB1, UROD, UROS, USE1, USF1, USF2, USH1C, USO1, USP1, USP11, USP14, USP15, USP16, USP2, USP21, USP22, USP24, USP25, USP28, USP3, USP31, USP32,
USP34, USP37, USP38, USP39, USP4, USP40, USP42, USP45, USP46, USP47, USP48, USP49, USP51, USP53, USP54, USP6NL, USP8, USP9X, USPL1, UTP11, UTP14A, UTP15, UTP23, UTP25, UTP3,
UTP4, UTS2B, UVRAG, UXT, VAC14, VAMP2, VAMP3, VAMP4, VAMP7, VANGL1, VARS2, VASP, VCL, VCPIP1, VCPKMT, VDAC2, VEGFA, VEPH1, VEZF1, VEZT, VGLL4, VILL, VIM, VIPR2, VIRMA,
VLDLR, VMA12, VMA21, VMA22, VMAC, VMP1, VPS11, VPS13B, VPS13D, VPS25, VPS26B, VPS26C, VPS28, VPS29, VPS33A, VPS33B, VPS35L, VPS37C, VPS37D, VPS45, VPS4A, VPS4B, VPS51, VPS52, VPS54,
VPS8, VPS9D1, VSIG10L, VTA1, VTI1A, VWA1, VWA7, VWDE, WAC, WARS1, WARS2, WASF1, WASF2, WASHC4, WASHC5, WASL, WBP1, WBP11, WBP1L, WBP2, WBP4, WDFY1, WDFY3, WDHD1, WDPCP,
WDR1, WDR11, WDR12, WDR13, WDR18, WDR25, WDR26, WDR27, WDR31, WDR33, WDR37, WDR4, WDR41, WDR43, WDR44, WDR46, WDR48, WDR5, WDR53, WDR5B, WDR6, WDR62, WDR7, WDR74, WDR75,
WDR76, WDR77, WDR82, WDR83, WDR83OS, WDSUB1, WEE1, WHR1, WIPF2, WIPI2, WNK1, WRAP53, WRNIP1, WSB1, WSB2, WT1, WTAP, WWP2, WWTR1, XAB2, XBP1, XIAP, XK, XKR9, XPC,
XPO1, XPO6, XPO7, XRCC2, XRCC4, XRCC6, XRN1, XRN2, XRRA1, XTBD1, XXYLT1, YAE1, YAF2, YARS1, YARS2, YBX1, YDJC, YES1, YIF1B, YIPF2, YIPF3, YIPF4, YIPF5, YIPF6, YJU2,
YJU2B, YLPM1, YME1L1, YOD1, YTHDC1, YTHDF2, YTHDF3, YWHAE, YWHAG, YWHAH, YWHAQ, YWHAZ, YY1AP1, ZAR1L, ZBED1, ZBED11, ZBED4, ZBED5, ZBED6, ZBED8, ZBED8L, ZBTB10, ZBTB14, ZBTB17, ZBTB18,
ZBTB20, ZBTB35, ZBTB37, ZBTB4, ZBTB40, ZBTB41, ZBTB42, ZBTB44, ZBTB5, ZBTB6, ZBTB7A, ZBTB7B, ZC2HC1A, ZC3H10, ZC3H11A, ZC3H13, ZC3H15, ZC3H3, ZC3H4, ZC3H6, ZC3H7A, ZC3H7B, ZC3H8, ZC3HAV1, ZC3HC1,
ZCCHC10, ZCCHC17, ZCCHC24, ZCCHC3, ZCCHC4, ZCCHC7, ZCCHC8, ZCCHC9, ZCRB1, ZCWPW1, ZCWPW2, ZDHHC17, ZDHHC20, ZDHHC3, ZDHHC4, ZDHHC5, ZDHHC6, ZDHHC7, ZEB1, ZEB2, ZER1, ZFAND1, ZFAND2A, ZFAND3, ZFAND5,
ZFAT, ZFC3H1, ZFHX2, ZFP36, ZFP36L1, ZFP36L2, ZFP62, ZFP69, ZFP69B, ZFP91, ZFP91-CNTF, ZFPL1, ZFPM1, ZFPM2, ZFTRAF1, ZFX, ZFYVE26, ZHX1, ZHX1-C8orf76, ZKSCAN2, ZKSCAN3, ZKSCAN4, ZKSCAN5, ZKSCAN8, ZMAT1,
ZMAT3, ZMAT5, ZMIZ1, ZMIZ2, ZMPSTE24, ZMYM3, ZMYM4, ZMYND12, ZMYND8, ZNF106, ZNF121, ZNF134, ZNF143, ZNF148, ZNF165, ZNF17, ZNF175, ZNF18, ZNF180, ZNF181, ZNF182, ZNF189, ZNF195, ZNF2, ZNF202,
ZNF205, ZNF207, ZNF211, ZNF212, ZNF215, ZNF217, ZNF226, ZNF236, ZNF24, ZNF253, ZNF260, ZNF263, ZNF264, ZNF266, ZNF267, ZNF268, ZNF274, ZNF275, ZNF276, ZNF280A, ZNF280D, ZNF282, ZNF286B, ZNF300, ZNF311,
ZNF317, ZNF318, ZNF326, ZNF335, ZNF33A, ZNF33B, ZNF343, ZNF346, ZNF358, ZNF367, ZNF383, ZNF384, ZNF391, ZNF394, ZNF397, ZNF398, ZNF404, ZNF407, ZNF408, ZNF41, ZNF414, ZNF425, ZNF426, ZNF428, ZNF429,
ZNF430, ZNF440, ZNF444, ZNF449, ZNF451, ZNF460, ZNF48, ZNF484, ZNF487, ZNF496, ZNF501, ZNF507, ZNF511, ZNF511-PRAP1, ZNF512, ZNF513, ZNF514, ZNF517, ZNF518A, ZNF518B, ZNF524, ZNF526, ZNF530, ZNF544, ZNF546,
ZNF547, ZNF548, ZNF551, ZNF561, ZNF562, ZNF564, ZNF565, ZNF566, ZNF572, ZNF574, ZNF580, ZNF581, ZNF585B, ZNF586, ZNF587B, ZNF589, ZNF592, ZNF596, ZNF598, ZNF606, ZNF613, ZNF614, ZNF615, ZNF616, ZNF619,
ZNF621, ZNF622, ZNF623, ZNF626, ZNF628, ZNF629, ZNF630, ZNF638, ZNF639, ZNF641, ZNF644, ZNF646, ZNF649, ZNF654, ZNF655, ZNF66, ZNF668, ZNF670, ZNF671, ZNF672, ZNF674, ZNF675, ZNF678, ZNF681, ZNF684,
ZNF687, ZNF688, ZNF689, ZNF692, ZNF696, ZNF697, ZNF70, ZNF706, ZNF707, ZNF709, ZNF710, ZNF711, ZNF714, ZNF717, ZNF718, ZNF721, ZNF726, ZNF736, ZNF74, ZNF740, ZNF747, ZNF749, ZNF75A, ZNF75D, ZNF76,
ZNF764, ZNF768, ZNF77, ZNF770, ZNF771, ZNF772, ZNF776, ZNF778, ZNF780A, ZNF785, ZNF787, ZNF789, ZNF79, ZNF805, ZNF81, ZNF813, ZNF821, ZNF83, ZNF830, ZNF839, ZNF846, ZNF852, ZNF865, ZNF891, ZNF93,
ZNFX1, ZNHIT3, ZNHIT6, ZNRF3, ZP3, ZPR1, ZRANB2, ZRANB3, ZRSR2, ZSCAN12, ZSCAN25, ZSCAN26, ZSCAN30, ZSCAN31, ZSCAN9, ZSWIM1, ZSWIM3, ZSWIM7, ZUP1, ZWILCH, ZWINT, ZYG11A, ZYX, ZZEF1, ZZZ3

Transcription factor: NFRKB (nuclear factor related to kappaB binding protein)
